GO term: radial spoke assembly
Species: Danio rerio
Database: Gene Ontology annotations
Description: The aggregation, arrangement and bonding together of a set of components to form the radial spoke, a protein complex that links the outer microtubule doublet of the ciliary or flagellum axoneme with the sheath that surrounds the central pair of microtubules.
Identifier: GO:0062177
Parent terms: is a protein-containing complex assembly; part of axoneme assembly
Aspect: biological process
Evidence codes: IEA electronic annotation; ISS sequence or structural similarity

Genes annotated directly (2):
- lrrc23 (leucine rich repeat containing 23): involved in, IEA
- rsph9 (radial spoke head component 9): involved in, ISS
